smooth muscle cell
Danio rerio, ZFIN single-gene phenotypes, by affected structure or process

A non-striated, elongated, spindle-shaped cell found lining the digestive tract, uterus, and blood vessels. They develop from specialized myoblasts (smooth muscle myoblast).

Identifier: ZFA:0009118
Synonyms: non-striated muscle cell
Parent terms: is a muscle cell; part of smooth muscle
Child terms with annotated genes: vascular associated smooth muscle cell (1)
Aspect: zebrafish anatomy

Genes whose perturbation gives this phenotype (3):
- mir145 (microRNA 145): (cell maturation decreased occurrence) WT + MO4-mir145 ZDB-PUB-170105-5
- tp53 (tumor protein p53): (endolysosome irregular spatial pattern) AB + MO4-tp53 ZDB-PUB-220409-10
- tpcn1 (two pore segment channel 1): (endolysosome irregular spatial pattern) tpcn1<dhkz101/dhkz101> ZDB-PUB-220409-10; (endolysosome irregular spatial pattern) AB + MO1-tpcn1 + MO4-tp53 ZDB-PUB-220409-10; (endolysosome irregular spatial pattern) AB + MO2-tpcn1 + MO4-tp53 ZDB-PUB-220409-10

Further genes annotated to more specific terms (1):
- foxc1a (forkhead box C1a)
